# SOX7

Organism: Homo sapiens
Source: Harmonizome dataset Pathway Commons Protein-Protein Interactions
Set type: interacting protein
Association: protein-protein associations from low-throughput or high-throughput protein-protein interaction data
Measurement: association by data aggregation

SRY (sex determining region Y)-box 7. This gene encodes a member of the SOX (SRY-related HMG-box) family of transcription factors involved in the regulation of embryonic development and in the determination of the cell fate. The encoded protein may act as a transcriptional regulator after forming a protein complex with other proteins. The protein may play a role in tumorigenesis. A similar protein in mice is involved in the regulation of the wingless-type MMTV integration site family (Wnt) pathway. [provided by RefSeq, Jul 2008] (NCBI Entrez Gene Database, 83595)

Genes (5):
- SMAD7 (SMAD family member 7)
- E2F1 (E2F transcription factor 1)
- APP (amyloid beta precursor protein)
- RB1 (RB transcriptional corepressor 1)
- SMAD5 (SMAD family member 5)

Link: http://www.ncbi.nlm.nih.gov/gene/83595
